pheromone response MAPK cascade
Candidozyma auris, Gene Ontology annotations

A MAPK cascade containing at least the Fus3 MAP kinase. It starts with the activation of Ste20, a MAP4K, which activates Ste11, a MAP3K, which in turn activate Ste7, a MAP2K, which activates Fus3. The kinases in each tier phosphorylate and activate the kinases in the downstream tier. This MAPK cascade is triggered by a pheromone activating its G protein-coupled receptor, and results in cellular responses that lead to conjugation with cellular fusion.

Identifier: GO:0071507
Synonyms: conjugation with cellular fusion, MAPKKK cascade; MAPK cascade involved in conjugation with cellular fusion; MAPKKK cascade involved in conjugation with cellular fusion
Parent terms: is a MAPK cascade; part of conjugation with cellular fusion
Aspect: biological process
Evidence codes: IEA electronic annotation

Genes annotated directly: acts upstream of or within, IEA (4):
- RAS1 (Ras family GTPase RAS1)
- B9J08_000722
- CJI97_000723
- B9J08_005083
